homocystinuria
Homo sapiens, Rat Genome Database disease ontology annotations

An amino acid metabolic disorder that involves an accumulation of homocysteine in the serum and an increased excretion of homocysteine in the urine.

Identifier: DOID:9263
Synonyms: CBS Deficiencies; CBS Deficiency; CBS-RELATED CONDITION; CLASSIC HOMOCYSTINURIA; Cystathionine Beta Synthase Deficiency; Cystathionine beta Synthase Deficiency Disease
Parent terms: is a connective tissue disease; is a Metabolic Brain Diseases, Inborn; is a amino acid metabolic disorder; is a hyperhomocysteinemia
Child terms with annotated genes: Methylenetetrahydrofolate Reductase Deficiency (5); Homocystinuria, Pyridoxine-Responsive (1); Methylmalonic Aciduria and Homocystinuria (9); Homocystinuria-Megaloblastic Anemia (4)
Evidence codes: EXP inferred from experiment; IAGP association of genotype and phenotype; ISS sequence or structural similarity

Genes annotated directly (7):
- CBS (cystathionine beta-synthase): EXP from CTD; IAGP from ClinVar; IAGP from OMIM; 55 more
- FBN1 (fibrillin 1): IAGP from ClinVar PMID:17253931
- KRTAP10-1 (keratin associated protein 10-1): IAGP from ClinVar PMID:10338090
- MMADHC (metabolism of cobalamin associated D): IAGP from ClinVar PMID:18385497
- MTR (5-methyltetrahydrofolate-homocysteine methyltransferase): IAGP from ClinVar PMID:12068375; IAGP from ClinVar PMID:32581362
- MTRR (5-methyltetrahydrofolate-homocysteine methyltransferase reductase): EXP from CTD PMID:12555939; IAGP PMID:15714522
- PKHD1 (PKHD1 ciliary IPT domain containing fibrocystin/polyductin): IAGP from ClinVar PMID:25741868

Further genes annotated to more specific terms (13):
MTHFR, POLG, TBCE, HCFC1, MMACHC, TSEN54, PRDX1, ABCD4, SNRNP200, THAP11, GFAP, LMBRD1, PER3
